Organism: Homo sapiens
Source: Enrichr library PFOCR Pathways 2023
Set type: genes read from a pathway figure of a published paper
Resource: https://pfocr.wikipathways.org/

Genes (24):
APC, BMI1, BMPR2, CDK1, FOS, GAB1, GLI1, GLI2, LIF, LIFR, NODAL, NOTCH1, NOTCH2, NOTCH3, NOTCH4, PTCH1, SMAD1, SMAD2, SMAD3, SMAD4, SMAD5, SMO, STAT3, SUFU

Set: PMC4620423 F1
Study: PMC4620423
